Organism: Homo sapiens
Source: Harmonizome dataset HMDB Metabolites of Enzymes
Set type: metabolite
Association: protein-metabolite associations by manual literature curation
Measurement: association by literature curation

Genes (34):
- MTTP (microsomal triglyceride transfer protein)
- LIPC (lipase C, hepatic type)
- CES1 (carboxylesterase 1)
- APOA4 (apolipoprotein A4)
- PNPLA3 (patatin like domain 3, 1-acylglycerol-3-phosphate O-acyltransferase)
- CEL (carboxyl ester lipase)
- PNPLA4 (patatin like domain 4, phospholipase and triacylglycerol lipase)
- CPT1B (carnitine palmitoyltransferase 1B)
- DGAT2 (diacylglycerol O-acyltransferase 2)
- LIPA (lipase A, lysosomal acid type)
- SLC27A1 (solute carrier family 27 member 1)
- MOGAT3 (monoacylglycerol O-acyltransferase 3)
- APOA1 (apolipoprotein A1)
- APOE (apolipoprotein E)
- PLB1 (phospholipase B1)
- DGAT1 (diacylglycerol O-acyltransferase 1)
- LIPG (lipase G, endothelial type)
- MOGAT2 (monoacylglycerol O-acyltransferase 2)
- CPT2 (carnitine palmitoyltransferase 2)
- APOB (apolipoprotein B)
- APOC3 (apolipoprotein C3)
- P4HB (prolyl 4-hydroxylase subunit beta)
- LIPE (lipase E, hormone sensitive type)
- CETP (cholesteryl ester transfer protein)
- PNLIP (pancreatic lipase)
- PNLIPRP2 (pancreatic lipase related protein 2 (gene/pseudogene))
- LIPF (lipase F, gastric type)
- PNLIPRP1 (pancreatic lipase related protein 1)
- CPT1A (carnitine palmitoyltransferase 1A)
- MGLL (monoglyceride lipase)
- CD36 (CD36 molecule (CD36 blood group))
- APOA5 (apolipoprotein A5)
- MOGAT1 (monoacylglycerol O-acyltransferase 1)
- LPL (lipoprotein lipase)

Gene set: TG(24:1(15Z)/22:4(7Z,10Z,13Z,16Z)/22:5(7Z,10Z,13Z,16Z,19Z))
Link: http://www.hmdb.ca/metabolites/HMDB52266
